CEP-1347
Homo sapiens, Harmonizome dataset DGIdb Drug Targets 2026

Link: https://dgidb.org/results?searchType=drug&searchTerms=CEP-1347
Set type: drug
Association: protein-drug associations by data aggregation and curation
Measurement: association by data aggregation

Genes (10):
MAP3K11, MAP3K13, MAP3K9, RPS6KA6, MAP3K10, MAP3K12, TNIK, RPS6KA1, MAP4K4, TP53
